hypoinsulinemic hypoglycemia with hemihypertrophy
Homo sapiens, Alliance of Genome Resources disease annotations

An inherited metabolic disorder characterized by neonatal macrosomia, asymmetrical overgrowth, and recurrent, severe hypoinsulinemic hypoglycemia in infancy that has material basis in heterozygous activating mutation in the AKT2 gene on chromosome 19q13.2.

Identifier: DOID:0112263
Synonyms: HIHGHH; hypoinsulinemic hypoglycemia and body hemihypertrophy; HYPOINSULINEMIC HYPOGLYCEMIA AND HEMIHYPERTROPHY
Parent terms: is a autosomal dominant disease; is a Facial Hemihypertrophy; is a hypoglycemia
Evidence codes: IAGP association of genotype and phenotype

Associated genes (1):
- AKT2 (AKT serine/threonine kinase 2): implicated, IAGP
